Organism: Danio rerio
Source: Gene Ontology annotations
Aspect: molecular function
Evidence codes: IEA electronic annotation

Genes annotated directly (1):
- alg6 (ALG6 alpha-1,3-glucosyltransferase): enables, IEA

GO term: dolichyl pyrophosphate Man9GlcNAc2 alpha-1,3-glucosyltransferase activity
Catalysis of the addition of the first glucose residue to the lipid-linked oligosaccharide precursor for N-linked glycosylation; the transfer of glucose from dolichyl phosphate glucose (Dol-P-Glc) on to the lipid-linked oligosaccharide Man(9)GlcNAc(2)-PP-Dol.
Identifier: GO:0042281
Synonyms: dolichyl-P-Glc:Man9GlcNAc2-PP-dolichyl glucosyltransferase activity
Parent terms: is a dolichyl-phosphate-glucose-glycolipid alpha-glucosyltransferase activity
